asphyxiating thoracic dystrophy 5
Mus musculus, Alliance of Genome Resources disease annotations

An asphyxiating thoracic dystrophy that has material basis in homozygous mutation in the WDR19 gene on chromosome 4p14.

Identifier: DOID:0110089
Synonyms: ATD5; short-rib thoracic dysplasia 5 with or without polydactyly; SRTD5
Parent terms: is a asphyxiating thoracic dystrophy; is a autosomal recessive disease; is a respiratory failure
Evidence codes: IEA electronic annotation

Associated genes (1):
- Wdr19 (WD repeat domain 19): implicated via orthology, IEA based on WDR19 (Hsa)
